post-anal tail morphogenesis
Danio rerio, Gene Ontology annotations

The process in which a post-anal tail is generated and organized. A post-anal tail is a muscular region of the body that extends posterior to the anus. The post-anal tail may aid locomotion and balance.

Identifier: GO:0036342
Parent terms: is a anatomical structure morphogenesis
Aspect: biological process
Evidence codes: IGI genetic interaction; IMP mutant phenotype

Genes annotated directly (14):
- bcl9l (bcl9 like): acts upstream of or within, IMP PMID:15371335
- cdh2 (cadherin 2, type 1, N-cadherin (neuronal)): acts upstream of or within, IGI with ZFIN:ZDB-GENO-070308-4, ZFIN:ZDB-MRPHLNO-041217-5 PMID:18045497; IGI with ZFIN:ZDB-GENO-080422-2, ZFIN:ZDB-MRPHLNO-041217-5 PMID:18045497; IMP PMID:18045497; IGI with ZFIN:ZDB-MRPHLNO-060724-1, ZFIN:ZDB-MRPHLNO-060724-2, ZFIN:ZDB-MRPHLNO-060815-1 PMID:21610036; 1 more
- cdx4 (caudal type homeobox 4): acts upstream of or within, IMP PMID:9007236
- dvl3a (dishevelled segment polarity protein 3a): acts upstream of or within, IGI with ZFIN:ZDB-GENO-100601-3, ZFIN:ZDB-MRPHLNO-060724-1, ZFIN:ZDB-MRPHLNO-060724-2 PMID:21610036; IGI with ZFIN:ZDB-MRPHLNO-060724-1, ZFIN:ZDB-MRPHLNO-060724-2 PMID:21610036; IGI with ZFIN:ZDB-MRPHLNO-060724-1, ZFIN:ZDB-MRPHLNO-060724-2, ZFIN:ZDB-MRPHLNO-060815-1 PMID:21610036; IGI with ZFIN:ZDB-MRPHLNO-060724-1, ZFIN:ZDB-MRPHLNO-060724-2, ZFIN:ZDB-MRPHLNO-060818-7 PMID:21610036
- eve1 (even-skipped-like1): acts upstream of or within, IGI with ZFIN:ZDB-MRPHLNO-050509-6, ZFIN:ZDB-MRPHLNO-110111-1 PMID:20950598
- fgfr1a (fibroblast growth factor receptor 1a): acts upstream of or within, IGI with ZFIN:ZDB-MRPHLNO-060222-1, ZFIN:ZDB-MRPHLNO-100108-1 PMID:19733072
- fgfr1b (fibroblast growth factor receptor 1b): acts upstream of or within, IGI with ZFIN:ZDB-MRPHLNO-060222-1, ZFIN:ZDB-MRPHLNO-100108-1 PMID:19733072
- rhoab (ras homolog gene family, member Ab): acts upstream of or within, IMP PMID:16019189
- smad5 (SMAD family member 5): acts upstream of or within, IMP PMID:21610036
- tbxta (T-box transcription factor Ta): acts upstream of or within, IMP PMID:17717538; IMP PMID:27153483
- tll1 (tolloid-like 1): acts upstream of or within, IGI with ZFIN:ZDB-GENO-100601-3, ZFIN:ZDB-GENO-120430-1 PMID:21610036; IGI with ZFIN:ZDB-GENO-100601-3, ZFIN:ZDB-MRPHLNO-060724-1, ZFIN:ZDB-MRPHLNO-060724-2 PMID:21610036; IGI with ZFIN:ZDB-MRPHLNO-060724-1, ZFIN:ZDB-MRPHLNO-060724-2, ZFIN:ZDB-MRPHLNO-060818-7 PMID:21610036; IGI with ZFIN:ZDB-MRPHLNO-060815-1, ZFIN:ZDB-MRPHLNO-060818-7 PMID:21610036; 1 more
- vangl2 (VANGL planar cell polarity protein 2): acts upstream of or within, IGI with ZFIN:ZDB-GENO-070308-4, ZFIN:ZDB-MRPHLNO-041217-5 PMID:18045497; IGI with ZFIN:ZDB-GENO-080422-2, ZFIN:ZDB-MRPHLNO-041217-5 PMID:18045497; IMP PMID:18045497
- wnt5b (wingless-type MMTV integration site family, member 5b): acts upstream of or within, IMP PMID:9007236
- wnt8a (wingless-type MMTV integration site family, member 8a): acts upstream of or within, IGI with ZFIN:ZDB-MRPHLNO-050509-2 PMID:15772132; IMP PMID:15772132
